# cellular response to nicotine

Organism: Homo sapiens
Source: Harmonizome dataset GO Biological Process Annotations 2015
Set type: biological process

Any process that results in a change in state or activity of a cell (in terms of movement, secretion, enzyme production, gene expression, etc.) as a result of a nicotine stimulus. (Gene Ontology, GO_0071316)

Genes (8):
BAD KCNJ11 MSX1 NFKB1 NTRK1 RELA TH TNF

Link: http://amigo.geneontology.org/amigo/term/GO:0071316
